Organism: Saccharomyces cerevisiae S288C
Source: Saccharomyces Genome Database phenotype annotations

Genes whose perturbation gives this phenotype (1):
- RPS14A (40S ribosomal protein uS11 RPS14A): reduction of function, classical genetics PMID:27304596

Phenotype: resistance to chemicals: increased (eudistomin C)
Parent terms: is a resistance to chemicals: increased
